Set: PMC6447179 F7
Species: Homo sapiens
Database: Enrichr library PFOCR Pathways 2023
Study: PMC6447179
Set type: genes read from a pathway figure of a published paper
Resource: https://pfocr.wikipathways.org/

Genes (19):
C1S2 C1RA SERPING1 C5AR1 C2 C1QB C1S CFD CR1L C4BPA C4BPB C1QC C3 ITGB2 C3AR1 C1R C1RB C1QA C1S1
